Organism: Homo sapiens
Source: miEAA, GO Annotations indirect mature

microRNAs (37):
- hsa-miR-3148
- hsa-miR-664b-3p
- hsa-miR-5584-3p
- hsa-miR-502-5p
- hsa-miR-6875-3p
- hsa-miR-335-3p
- hsa-miR-27a-3p
- hsa-miR-623
- hsa-miR-124-5p
- hsa-miR-3978
- hsa-miR-216a-3p
- hsa-miR-1304-5p
- hsa-miR-148a-5p
- hsa-miR-579-3p
- hsa-miR-3681-3p
- hsa-miR-3915
- hsa-miR-27b-3p
- hsa-miR-4755-5p
- hsa-miR-141-5p
- hsa-miR-211-5p
- hsa-miR-6832-3p
- hsa-miR-204-5p
- hsa-miR-6124
- hsa-miR-627-3p
- hsa-miR-548c-3p
- hsa-miR-1224-5p
- hsa-miR-6858-5p
- hsa-miR-3928-3p
- hsa-miR-153-5p
- hsa-miR-5006-3p
- hsa-miR-4689
- hsa-miR-5692a
- hsa-miR-5696
- hsa-miR-4496
- hsa-miR-1250-3p
- hsa-miR-128-3p
- hsa-miR-22-5p

microRNA set: antigen processing and presentation of endogenous peptide antigen via MHC class II (GO:0002491)
